Organism: Homo sapiens
Source: miEAA, NPInter mature

microRNAs (5):
- hsa-miR-200b-5p
- hsa-miR-200c-3p
- hsa-miR-429
- hsa-miR-551a
- hsa-miR-551b-5p

microRNA set: NONHSAG036893
